L-cysteine transmembrane transporter activity
Homo sapiens, Gene Ontology annotations

Enables the transfer of L-cysteine from one side of a membrane to the other.

Identifier: GO:0033229
Parent terms: is a sulfur amino acid transmembrane transporter activity; is a neutral L-amino acid transmembrane transporter activity; is a L-amino acid transmembrane transporter activity
Aspect: molecular function
Evidence codes: IBA biological aspect of ancestor; IDA direct assay; IEA electronic annotation

Genes annotated directly (3):
- SLC1A2 (solute carrier family 1 member 2): enables, IEA
- SLC1A1 (solute carrier family 1 member 1): enables, IDA PMID:21123949; IBA; IEA
- MFSD12 (major facilitator superfamily domain containing 12): enables, IDA PMID:33208952; IBA
